# rRNA (adenine) methyltransferase activity

Organism: Candidozyma auris
Source: Gene Ontology annotations
Aspect: molecular function
Evidence codes: IEA electronic annotation

Catalysis of the reaction: S-adenosyl-L-methionine + rRNA = S-adenosyl-L-homocysteine + rRNA containing methyladenine.

Genes annotated directly (1):
- CJI97_002053: enables, IEA

Further genes annotated to more specific terms (3):
B9J08_002508 B9J08_005069 CJI97_001416

Identifier: GO:0016433
Parent terms: is a rRNA methyltransferase activity
Child terms with annotated genes: rRNA (adenine-N6,N6-)-dimethyltransferase activity (3); rRNA (adenine-N1-)-methyltransferase activity (1)
